Organism: Pseudomonas aeruginosa PAO1
Source: Gene Ontology annotations
Aspect: biological process
Evidence codes: IEA electronic annotation; ISS sequence or structural similarity

Genes annotated directly (2):
- PA5132 (hypothetical protein): involved in, IEA; ISS PMID:10747800
- PA2884 (hypothetical protein): involved in, IEA; ISS PMID:10747800

GO term: CAAX-box protein maturation
A series of specific posttranslational modifications to the CAAX box region of CAAX box proteins. CAAX box proteins are eukaryotic proteins that contain a CAAX motif where the C is a cysteine, the two A residues are aliphatic amino acids and the X can be one of several amino acids. The CAAX-box proteins undergo three sequential, enzymatic, post-translational modifications essential to their targeting: First, the proteins are prenylated by one of two prenyltransferases called farnesyltransferase and geranylgeranyltransferase-I. Prenylation results in the covalent attachment of either farnesyl or geranylgeranyl isoprenoid groups to the cysteine in the CAAX box motif. Prenylation is followed by proteolytic removal of the last three amino acids of the protein (AAX). Finally, the newly exposed carboxylate group of the isoprenylcysteine is methylated by an ER-associated prenyl-dependent carboxylmethyltransferase.
Identifier: GO:0080120
Parent terms: is a protein maturation
